Disease: Brody myopathy
Species: Mus musculus
Database: Alliance of Genome Resources disease annotations
Description: A neuromuscular disease is characterized by difficulty relaxing muscles and muscle stiffness following exercise or other strenuous activity and is located in skeletal muscles.
Identifier: DOID:0050692
Synonyms: autosomal recessive Brody myopathy; Brody disease
Parent terms: is a atrophic muscular disease
Evidence codes: IEA electronic annotation

Associated genes (3):
- Atp2a2 (ATPase, Ca++ transporting, cardiac muscle, slow twitch 2): implicated via orthology, IEA based on SERCA (Dme)
- Atp2a1 (ATPase, Ca++ transporting, cardiac muscle, fast twitch 1): implicated via orthology, IEA based on ATP2A1 (Hsa), SERCA (Dme), atp2a1 (Dre)
- Atp2a3 (ATPase, Ca++ transporting, ubiquitous): implicated via orthology, IEA based on SERCA (Dme)
